Organism: Homo sapiens
Source: miEAA, miRWalk GO mature

microRNAs (7):
- hsa-miR-29a-3p
- hsa-miR-148b-3p
- hsa-miR-335-5p
- hsa-let-7e-5p
- hsa-let-7b-5p
- hsa-miR-155-5p
- hsa-miR-138-5p

microRNA set: GO0042627 chylomicron
